Organism: Mus musculus
Source: Mouse Genome Informatics, Mammalian Phenotype annotations of single-gene genotypes

Genes whose perturbation gives this phenotype (7):
- Gt(ROSA)26Sor (gene trap ROSA 26, Philippe Soriano): Gt(ROSA)26Sor<tm1(RNU6-RNAi:Trpv1)Thch>/Gt(ROSA)26Sor<+> PMID:18249134
- Htr2c (5-hydroxytryptamine (serotonin) receptor 2C): Htr2c<tm1Knk>/Y PMID:19036977
- Kit (Kit proto-oncogene receptor tyrosine kinase): Kit<W>/Kit<W-v> PMID:23624557
- Lepr (leptin receptor): Lepr<tm1Yli>/Lepr<tm1Yli> PMID:19015522; Lepr<tm2Yli>/Lepr<tm2Yli> PMID:19015522
- Mecp2 (methyl CpG binding protein 2): Mecp2<tm1.1Jae>/Y PMID:11242118
- Pla2g3 (phospholipase A2, group III): Pla2g3<tm1Murm>/Pla2g3<tm1Murm> PMID:23624557
- Ripk1 (receptor (TNFRSF)-interacting serine-threonine kinase 1): Ripk1<tm1Geno>/Ripk1<tm1Geno> PMID:24557836

Further genes annotated to more specific terms (128):
1700016H13Rik Abcg1 Ache Acot13 Adipoq Agpat2 Agrp Agtr2 Alg10 Alox8 Angptl6 anx Appl1 Atox1 Bcat2 Bscl2 C2cd5 Camkk2 Caskin1 Cav1 Cbl Ccdc7a Ces1c Chrm3 Chrna4
Cidec Ckap5 Clic5 Crtc3 Cspg4 Cyp1a2 Dgat2 Drd2 Dusp1 Edn2 Faah Fcer2a Ffar3 Fgf21 Flnc Gadd45g Ghr Ghrl Gm26330 Gpd2 Gpr82 Grk5 Gtf2ird1 Hadh Hilpda
Hrh3 Hspa1b Idua Ighg1 Il6 Impact Kcnab2 Kl Lep Letmd1 Lgmn Lmna Lnpep Mchr1 Mgll Mlxipl Mogat2 Mpzl3 N4bp1 Ncoa3 Ncor2 Ndufs4 Nhlh2 Nlrc3 Nos3
Nr1d1 Nr1h4 Ntsr1 Oma1 Opa3 Opn3 Pdyn Pitx3 Plac8 Plin3 Pnpla7 Pnpla8 Pparg Prf1 Prkar2b Prkg1 Prkn Prlh Prlr Prokr1 Prokr2 Pth2r Ptma Ptpn1 Rab27a
Rimoc1 Rrp1 Ryr1 Scg5 seb Serpine1 Sertad2 Sik3 Slc18a2 Slc27a5 Slc6a2 Sln Sod2 Stat6 Stx11 Taar1 Tchp Tgfb1 Thra Timp3 Tk2 Tlr4 Tnks Tph2 Ucp1
Umod Vamp7 Zscan10

Phenotype: abnormal body temperature
deviation in the level of heat natural to a living being
Identifier: MP:0005535
Parent terms: is a abnormal homeostasis
Child terms with annotated genes: increased body temperature (43); decreased body temperature (90)
